Organism: Homo sapiens
Source: Harmonizome dataset TISSUES Text-mining Tissue Protein Expression Evidence Scores
Set type: tissue
Association: protein-tissue associations from automated text-mining of biomedical literature
Measurement: association by text-mining

Genes (201):
TDRD9, DAZL, ZBTB16, TEKT1, POU5F1, DDX4, NANOS2, MOV10L1, STRA8, NANOG, POU5F1B, SAGE1, MAEL, PUM2, MAGEA4, H3-5, DNMT3L, TSPY1, TDRKH, DSPP, KLHL8, TSPY3, TSPY10, TMEM184A, PATZ1,
SOX17, SDAD1, TDRD12, TDRD1, TFAP2C, RAB39B, PIWIL4, NUP54, SOX2, STK31, NANOS1, CT45A1, TDRD5, INSL3, RHOXF1, AR, SPZ1, ADAM2, RHOXF2, KITLG, AMH, MCFD2, UTF1, ADAM15, TAF7L,
HSD17B8, CDK12, IPO5, XRN1, DNMT3A, RNF17, IFITM3, SALL4, DCP1A, DPPA5, CDKN2D, ESR2, CD9, RPS15A, ALPG, ALPL, ALPP, FGF9, INHA, PODXL, MAGEC1, NXF2B, NXF2, GFRA1, DDX3Y,
DHH, SOHLH1, CCND2, IRX5, CCNK, RNF4, PHF13, RSPO1, GDF9, PPP2R1A, DNMT3B, DDX24, KDM5A, PRDM1, CDK16, AFF1, USP1, DPPA3, XPNPEP1, CDK13, STAR, SRY, TP53, GATA4, HSD3B1,
DDX6, ESR1, PPID, TSPAN16, GDF3, IRX1, PIWIL1, PDGFRB, CBX3, FOXA3, IRX6, TNP1, PIWIL2, TGFB1, GDNF, RARA, HMGA1, PARP2, KIF23, CLEC11A, SIN3A, HSPA2, MYBL1, MIR96, RPGRIP1L,
EPS8, H1-6, TRIB3, PCNA, FUT4, DNMT1, IL6ST, AURKB, ACVR2B, EGR4, DAZ1, IRX3, PRMT5, INHBA, KIT, FOXL2, FST, DAZ2, TGFB3, MMP11, H2AX, POLK, GPER1, CD81, PRM2,
CDKN2C, XRCC4, POU2AF1, BCL6B, NR4A3, SUMO2, ZP1, RASD1, ZFPM2, RB1, PDGFD, COPS5, CYP26B1, FGFR3, SOX9, SNRPN, MPG, CYP11A1, PTPN13, PDPK1, ACVR1, ZP4, TIMP3, SMAD2, TIMP2,
TAF8, WT1, DRD1, CASP10, PDGFRA, H3-7, HMGA2, PGAM1, KRAS, H3-3A, H3-3B, RARS1, SNAI1, RBP2, TIMP4, NUMA1, NR4A1, TUBA1A, THY1, MRE11, GLB1, CFLAR, ALCAM, ME3, KLF4,
CRABP2

Set: gonocyte
The primordial germ cell. (BRENDA Tissue and Enzyme Source Ontology, BTO_0004982)
